Organism: Homo sapiens
Source: HGNC gene groups

Members (4):
- BDP1
- BRF1
- BRF2
- TBP (TATA-box binding protein)

Gene group: General transcription factor IIIB complex subunits
References: PMID:28743884.
Identifier: HGNC group 1879
Parent terms: subgroup of General transcription factors (GTF)
